# Apolipoproteins B

Organism: Homo sapiens
Source: Harmonizome dataset dbGAP Gene-Trait Associations
Set type: trait
Association: gene-trait associations curated from genetic association studies
Measurement: genetic association by data aggregation from genome-wide association and other genetic association studies

disease cluster belonging to disease group metabolic (Genetic Association Database)

Genes (26):
STIM1, MGAT4C, EFNB2, EPHA4, PDE4D, KLHL14, PTPRK, SH3GL2, SLC41A2, PDE1C, PLA2R1, FRMPD4, DNAJC13, PLCB1, MYO16, RBFOX1, TSPAN5, HPR, HP, SLC25A26, LRP1B, TRPM3, C2CD5, TRMT11, TRIM44,
CCBE1
